Organism: Homo sapiens
Source: miEAA, GO Annotations indirect mature

microRNAs (409):
hsa-miR-3126-5p, hsa-miR-3672, hsa-miR-590-3p, hsa-miR-6129, hsa-miR-548n, hsa-miR-4510, hsa-miR-203b-3p, hsa-miR-4769-3p, hsa-miR-661, hsa-miR-219b-3p, hsa-miR-132-3p, hsa-miR-548x-3p, hsa-miR-3662, hsa-miR-663a, hsa-miR-6797-5p, hsa-miR-4656, hsa-miR-7845-5p, hsa-miR-3141, hsa-miR-7106-5p, hsa-miR-7109-5p, hsa-miR-27b-3p, hsa-miR-548aj-5p, hsa-miR-6515-5p, hsa-miR-4700-5p, hsa-miR-548y,
hsa-miR-6873-5p, hsa-miR-4668-5p, hsa-miR-212-3p, hsa-miR-548a-5p, hsa-miR-6764-5p, hsa-miR-6758-5p, hsa-miR-548d-3p, hsa-miR-548ae-3p, hsa-miR-548am-3p, hsa-miR-449b-3p, hsa-miR-6511b-5p, hsa-miR-335-3p, hsa-miR-3132, hsa-miR-548ab, hsa-miR-548s, hsa-miR-4802-5p, hsa-miR-450b-5p, hsa-miR-128-2-5p, hsa-miR-181c-5p, hsa-miR-30e-5p, hsa-miR-500b-3p, hsa-miR-548w, hsa-miR-519b-3p, hsa-miR-98-3p, hsa-miR-6746-5p,
hsa-miR-219a-2-3p, hsa-miR-527, hsa-miR-6890-3p, hsa-miR-548g-5p, hsa-miR-10b-5p, hsa-miR-3689a-3p, hsa-miR-6795-5p, hsa-miR-4441, hsa-miR-3612, hsa-miR-6799-5p, hsa-miR-1343-3p, hsa-miR-548h-3p, hsa-miR-1228-3p, hsa-miR-520h, hsa-miR-3616-3p, hsa-miR-4252, hsa-miR-8089, hsa-miR-6756-5p, hsa-miR-6071, hsa-miR-3605-5p, hsa-miR-6870-5p, hsa-miR-149-3p, hsa-miR-519d-3p, hsa-miR-6874-3p, hsa-miR-744-5p,
hsa-miR-6732-3p, hsa-miR-7111-5p, hsa-miR-524-5p, hsa-miR-1182, hsa-miR-3942-3p, hsa-miR-769-5p, hsa-miR-4442, hsa-miR-152-3p, hsa-miR-186-5p, hsa-miR-1303, hsa-miR-8085, hsa-miR-548c-3p, hsa-miR-3191-3p, hsa-miR-6731-5p, hsa-miR-548aw, hsa-miR-205-3p, hsa-miR-197-5p, hsa-miR-6846-5p, hsa-miR-548as-5p, hsa-miR-3133, hsa-miR-3976, hsa-miR-6507-5p, hsa-miR-1249-5p, hsa-miR-7110-3p, hsa-miR-367-5p,
hsa-miR-6771-5p, hsa-miR-744-3p, hsa-miR-26b-3p, hsa-miR-24-3p, hsa-miR-4267, hsa-miR-6760-5p, hsa-miR-548x-5p, hsa-miR-106b-5p, hsa-miR-30c-5p, hsa-miR-5586-3p, hsa-miR-1912-3p, hsa-miR-4644, hsa-miR-6765-3p, hsa-miR-6742-3p, hsa-miR-328-5p, hsa-miR-128-1-5p, hsa-miR-4696, hsa-miR-548z, hsa-miR-548i, hsa-miR-4286, hsa-miR-140-5p, hsa-miR-548aq-5p, hsa-miR-6887-5p, hsa-miR-6818-3p, hsa-miR-519a-3p,
hsa-miR-3121-3p, hsa-miR-4803, hsa-miR-6838-3p, hsa-miR-125b-5p, hsa-miR-548bb-3p, hsa-miR-548aq-3p, hsa-miR-483-5p, hsa-miR-148a-5p, hsa-miR-1252-5p, hsa-miR-106a-5p, hsa-miR-548c-5p, hsa-miR-93-5p, hsa-miR-4681, hsa-miR-6825-5p, hsa-miR-4775, hsa-miR-301a-3p, hsa-miR-3190-5p, hsa-miR-128-3p, hsa-miR-4428, hsa-miR-3648, hsa-miR-7-1-3p, hsa-miR-940, hsa-miR-548ac, hsa-miR-651-3p, hsa-miR-148b-5p,
hsa-miR-6852-5p, hsa-miR-4731-5p, hsa-miR-6783-3p, hsa-miR-20a-5p, hsa-miR-484, hsa-miR-520d-5p, hsa-miR-3689b-3p, hsa-miR-548ah-3p, hsa-miR-1226-5p, hsa-miR-7851-3p, hsa-miR-3174, hsa-miR-759, hsa-miR-4756-5p, hsa-miR-3913-3p, hsa-miR-939-5p, hsa-miR-4271, hsa-miR-4446-3p, hsa-miR-1972, hsa-miR-548bb-5p, hsa-miR-221-3p, hsa-miR-27a-3p, hsa-miR-650, hsa-miR-377-3p, hsa-miR-4301, hsa-miR-939-3p,
hsa-miR-1915-3p, hsa-miR-4524a-3p, hsa-miR-6878-5p, hsa-miR-3175, hsa-miR-451b, hsa-miR-6812-3p, hsa-miR-889-3p, hsa-miR-548f-5p, hsa-miR-6804-5p, hsa-miR-2277-3p, hsa-miR-6752-5p, hsa-miR-4684-5p, hsa-miR-4284, hsa-miR-19a-3p, hsa-miR-6883-5p, hsa-miR-5196-5p, hsa-miR-1538, hsa-miR-7160-3p, hsa-miR-4793-3p, hsa-miR-6882-5p, hsa-miR-6837-5p, hsa-miR-381-3p, hsa-miR-4708-3p, hsa-miR-1180-3p, hsa-miR-4786-5p,
hsa-miR-148a-3p, hsa-miR-548ay-5p, hsa-miR-302f, hsa-miR-3150a-3p, hsa-miR-1277-5p, hsa-miR-3689c, hsa-miR-4747-5p, hsa-miR-20b-5p, hsa-miR-6763-5p, hsa-miR-1247-3p, hsa-miR-193a-5p, hsa-miR-548ar-3p, hsa-miR-181a-5p, hsa-let-7b-5p, hsa-miR-4668-3p, hsa-miR-1321, hsa-miR-454-3p, hsa-miR-548ak, hsa-miR-185-5p, hsa-miR-1245b-3p, hsa-miR-6512-3p, hsa-miR-593-3p, hsa-miR-1304-3p, hsa-miR-30c-2-3p, hsa-miR-548av-3p,
hsa-miR-5094, hsa-miR-4691-3p, hsa-miR-5583-3p, hsa-miR-215-5p, hsa-let-7b-3p, hsa-miR-1229-5p, hsa-miR-1208, hsa-miR-34a-3p, hsa-miR-216a-3p, hsa-miR-548au-5p, hsa-miR-3617-5p, hsa-miR-518a-5p, hsa-miR-6780a-5p, hsa-miR-548ae-5p, hsa-miR-4717-5p, hsa-miR-5683, hsa-miR-6848-5p, hsa-let-7f-1-3p, hsa-miR-1185-2-3p, hsa-miR-4745-3p, hsa-miR-4295, hsa-miR-4432, hsa-miR-6716-5p, hsa-miR-2392, hsa-miR-3185,
hsa-miR-548az-3p, hsa-miR-6885-5p, hsa-miR-6856-5p, hsa-miR-495-3p, hsa-miR-6741-5p, hsa-miR-4728-5p, hsa-miR-4423-5p, hsa-miR-301b-3p, hsa-miR-6776-5p, hsa-miR-3192-5p, hsa-miR-6785-5p, hsa-miR-6864-3p, hsa-miR-4486, hsa-miR-548h-5p, hsa-miR-4723-5p, hsa-miR-3646, hsa-miR-4773, hsa-miR-1307-3p, hsa-miR-7704, hsa-miR-2276-3p, hsa-miR-199a-5p, hsa-miR-766-3p, hsa-miR-4795-5p, hsa-miR-4649-5p, hsa-miR-6754-5p,
hsa-miR-149-5p, hsa-miR-6787-5p, hsa-miR-181d-5p, hsa-miR-615-3p, hsa-miR-4539, hsa-miR-6766-5p, hsa-miR-92b-3p, hsa-miR-92b-5p, hsa-miR-765, hsa-miR-6788-5p, hsa-miR-6779-5p, hsa-miR-4666a-3p, hsa-miR-7110-5p, hsa-miR-17-5p, hsa-miR-5787, hsa-miR-6130, hsa-miR-30b-3p, hsa-miR-511-3p, hsa-miR-187-5p, hsa-miR-6083, hsa-miR-6845-3p, hsa-miR-299-5p, hsa-miR-1343-5p, hsa-miR-548o-5p, hsa-miR-1251-3p,
hsa-miR-1284, hsa-miR-6761-5p, hsa-miR-3615, hsa-miR-548b-5p, hsa-miR-1468-3p, hsa-miR-7-2-3p, hsa-miR-4251, hsa-miR-548am-5p, hsa-miR-1185-1-3p, hsa-miR-300, hsa-miR-30a-5p, hsa-miR-30d-5p, hsa-miR-4505, hsa-miR-520g-3p, hsa-miR-4306, hsa-miR-6782-5p, hsa-miR-6895-3p, hsa-miR-548a-3p, hsa-miR-1273h-5p, hsa-miR-4685-5p, hsa-miR-548j-5p, hsa-miR-6877-5p, hsa-miR-10a-5p, hsa-miR-539-5p, hsa-miR-6805-5p,
hsa-let-7a-3p, hsa-miR-3155a, hsa-miR-6842-5p, hsa-miR-1253, hsa-miR-5681a, hsa-miR-548ap-5p, hsa-miR-548b-3p, hsa-miR-181b-5p, hsa-miR-1283, hsa-miR-6720-5p, hsa-miR-130a-3p, hsa-miR-92a-3p, hsa-miR-4262, hsa-miR-6729-5p, hsa-miR-19b-3p, hsa-miR-548f-3p, hsa-miR-8053, hsa-miR-5698, hsa-miR-6501-5p, hsa-miR-4721, hsa-miR-6817-5p, hsa-miR-1233-5p, hsa-miR-192-5p, hsa-miR-548e-3p, hsa-miR-6875-5p,
hsa-miR-5699-3p, hsa-miR-6828-3p, hsa-miR-3155b, hsa-miR-1237-5p, hsa-let-7f-2-3p, hsa-miR-513a-5p, hsa-miR-548aj-3p, hsa-miR-5197-3p, hsa-miR-548j-3p, hsa-miR-6778-5p, hsa-miR-3666, hsa-miR-223-5p, hsa-miR-4638-5p, hsa-miR-1908-5p, hsa-miR-5011-5p, hsa-miR-802, hsa-miR-6133, hsa-miR-548ar-5p, hsa-miR-3926, hsa-miR-6741-3p, hsa-miR-6811-5p, hsa-miR-519c-3p, hsa-miR-30b-5p, hsa-miR-4270, hsa-miR-6760-3p,
hsa-miR-9500, hsa-miR-6849-3p, hsa-miR-30c-1-3p, hsa-miR-7703, hsa-miR-548ad-5p, hsa-miR-506-5p, hsa-miR-148b-3p, hsa-miR-335-5p, hsa-miR-4709-5p, hsa-miR-559, hsa-miR-508-5p, hsa-miR-548d-5p, hsa-miR-1295b-5p, hsa-miR-190a-3p, hsa-miR-4695-5p, hsa-miR-6894-5p, hsa-miR-6864-5p, hsa-miR-3681-3p, hsa-miR-641, hsa-miR-4421, hsa-miR-7107-5p, hsa-miR-4693-3p, hsa-miR-5688, hsa-miR-605-5p, hsa-miR-339-5p,
hsa-miR-6127, hsa-miR-410-3p, hsa-miR-3613-3p, hsa-miR-4739, hsa-miR-526b-3p, hsa-miR-124-3p, hsa-miR-4667-5p, hsa-miR-130b-3p, hsa-miR-6867-5p

microRNA set: negative regulation of low-density lipoprotein particle clearance (GO:0010989)
